# lysosomal acid lipase deficiency

Organism: Homo sapiens
Source: Alliance of Genome Resources disease annotations
Evidence codes: IEA electronic annotation

A lipid storage disease characterized by dyslipidemia and accumulation of cholesteryl esters and triglycerides within various organs that has material basis in homozygous or compound heterozygous mutation in the LIPA gene on chromosome 10q23.31.

Associated genes (1):
- LIPA (lipase A, lysosomal acid type): implicated via orthology, IEA based on Lipa (Mmu)

Further genes annotated to more specific terms (1):
- TSPO (translocator protein)

Identifier: DOID:0080217
Synonyms: acid cholesteryl ester hydrolase deficiency, type 2; acid lipase disease; CESD; cholesterol ester hydrolase deficiency; LAL-D; LAL deficiency
Parent terms: is a autosomal recessive disease; is a lipid storage disease
Child terms with annotated genes: Wolman disease (1); cholesterol ester storage disease (2)
